GO term: nuclear receptor-mediated steroid hormone signaling pathway
Species: Candida albicans SC5314
Database: Gene Ontology annotations
Description: A nuclear receptor-mediated signaling pathway initiated by a steroid binding to an intracellular receptor of the nuclear receptor protein family, and ending with regulation of a downstream cellular process, e.g. transcription.
Identifier: GO:0030518
Synonyms: intracellular steroid hormone receptor signaling pathway
Parent terms: is a steroid hormone receptor signaling pathway; is a nuclear receptor-mediated signaling pathway
Aspect: biological process
Evidence codes: IGI genetic interaction

Genes annotated directly (1):
- HSP90 (Hsp90 family chaperone): acts upstream of or within, IGI with SGD:S000004798, SGD:S000006161 PMID:10627043
